Gene list: R2B(WBbt:0008398)
Species: Caenorhabditis elegans
Database: WormEnrichr library Anatomic Associations WormBase 2018
Set type: genes associated with an anatomical structure

Genes (30):
arl-13, arl-6, atp-2, bbs-1, bbs-2, bbs-5, bbs-8, che-13, che-2, cwp-5, eat-20, flp-6, gly-2, ida-1, ins-2, klp-6, ldb-1, lov-1, mab-20, mab-3, mec-6, nphp-1, nphp-4, osm-12, osm-5,
osm-9, pkd-2, sop-3, stam-1, unc-130
